Compounds and their targets, DGIdb
Organism: Homo sapiens
Each line gives the genes, then the name.

DNASE1L3 (TTD) -> Cyclopropylamine derivative 13
DNASE1L3 (TTD) -> Cyclopropylamine derivative 3
DNASE1L3 (TTD) -> Cyclopropylamine derivative 9
DNASE1L3 (TTD) -> Pyrimidine derivative 17
DNASE1L3 (TTD) -> Tarnylcypromine derivative 1
DNASE1L3 (TTD) -> PMID27019002-Compound-31a
DNASE1L3 (TTD) -> PMID27019002-Compound-31b
DNASE1L3 (TTD) -> PMID27019002-Compound-37b
DNASE1L3 (TTD) -> PMID27019002-Compound-41
DNASE1L3 (TTD) -> PMID27019002-Compound-43b
DNASE1L3 (TTD) -> PMID25399762-Compound-Table 6-13
DNASE1L3 (TTD) -> Benzenamine derivative 4
DNASE1L3 (TTD) -> Cyclopropylamine derivative 1
DNASE1L3 (TTD) -> Cyclopropylamine derivative 10
DNASE1L3 (TTD) -> Cyclopropylamine derivative 6
DNASE1L3 (TTD) -> Cyclopropylamine derivative 7
DNASE1L3 (TTD) -> Pyrimidine derivative 16
DNASE1L3 (TTD); KDM1B (TTD) -> PMID27019002-Compound-47
DNASE1L3 (TTD); KDM1B (TTD) -> PMID27019002-Compound-48
DNASE1L3 (TTD); KDM1B (TTD) -> PMID27019002-Compound-46
DNASE1L3 (TTD); KDM1B (TTD); MAOA (TTD) -> Tarnylcypromine derivative 2
DNASE1L3 (TTD); KDM1B (TTD); MAOA (TTD) -> Tarnylcypromine derivative 3
DNASE1L3 (TTD); MAOA (TTD) -> N-(2-phenylcyclopropyl) amino acid derivative 3
DNASE1L3 (TTD); MAOA (TTD) -> Heteroaryl-cyclopropylamine derivative 1
DNASE1L3 (TTD); MAOA (TTD) -> Cyclic peptide derivative 1
DNER (TTD) -> PMID26924192-Compound-51
DNER (TTD) -> PMID26924192-Compound-55
DNER (TTD) -> Pyrimido-indole derivative 2
DNER (TTD) -> Pyrimido-indole derivative 3
DNER (TTD) -> Isoxazole-based bicyclic compound 15
DNER (TTD) -> Isoxazole-based bicyclic compound 16
DNER (TTD) -> Isoxazole-based bicyclic compound 17
DNER (TTD) -> Isoxazole-based bicyclic compound 18
DNER (TTD) -> Isoxazole-based bicyclic compound 4
DNER (TTD) -> Isoxazole-based bicyclic compound 7
DNER (TTD) -> Isoxazole-based bicyclic compound 9
DNER (TTD) -> PLX51107
DNER (TTD) -> BET BROMODOMAIN INHIBITOR ZEN-3694
DNER (TTD) -> FT-1101
DNER (TTD) -> TROTABRESIB
